regulation of skeletal muscle contraction (GO:0014819)
Mus musculus, miEAA, GO Annotations indirect mature

microRNAs (20):
mmu-let-7b-5p, mmu-miR-136-5p, mmu-miR-17-5p, mmu-miR-210-3p, mmu-miR-3065-5p, mmu-miR-3078-5p, mmu-miR-3097-5p, mmu-miR-31-5p, mmu-miR-340-5p, mmu-miR-466d-5p, mmu-miR-466f, mmu-miR-466h-5p, mmu-miR-466i-5p, mmu-miR-466j, mmu-miR-466k, mmu-miR-466l-5p, mmu-miR-466m-5p, mmu-miR-466n-5p, mmu-miR-669m-5p, mmu-miR-742-3p
